CORUM
Organism: Homo sapiens
Source: Enrichr
Each entry lists subunits of a protein complex or assembly.

PDGFRA-SHP-2 complex, PDGF stimulated (human): PDGFRA, PTPN11
PGAM5-KEAP1-NRF2 complex (human): KEAP1, PGAM5, NFE2L2
PGC-1-SRp40-SRp55-SRp75 complex (human): SRSF5, LOC644422, PPARGC1A, SRSF4
PHAX-CBC complex (cap binding complex) (human): NCBP2, NCBP1, PHAX
PIAS3-SMAD3-P300 complex (human): SMAD3, EP300, PIAS3
PIDDsome complex (human): PIDD1, CRADD, CASP2
PINK1-MIRO2-Milton complex (human): PINK1, RHOT2, TRAK1
PKC-alpha-PLD1-PLC-gamma-2 signaling complex, lacritin stimulated (human): PRKCA, PLCG2, PLD1
PLC-gamma-1-LAT-c-CBL complex, OKT3 stimulated (human): PLCG1, CBL, LAT
PLC-gamma-1-SLP-76-SOS1-LAT complex (human): PLCG1, LCP2, LAT, SOS1
PLC-gamma-2-LAT complex (human): PLCG2, LAT
PLC-gamma-2-Lyn-FcR-gamma complex (human): LYN, PLCG2, FCGR1CP
PLC-gamma-2-SLP-76 complex (human): LCP2, PLCG2
PLC-gamma-2-SLP-76-Lyn-Grb2 complex (human): LYN, LCP2, GRB2, PLCG2
PLC-gamma-2-Syk-LAT-FcR-gamma complex (human): SYK, PLCG2, FCGR1CP, LAT
PLCB1-PARD3-PARD6A complex (human): PARD6A, PKHD1, PLCB1
PLCB3-PARD3-PARD6A complex (human): PARD6A, PKHD1, PLCB3
PLEKHM2-KIF5B complex (human): KIF5B, PLEKHM2
PLXNA2-RANBPM complex (human): PLXNA2, RANBP9
PLXNA3-RANBPM complex (human): PLXNA3, RANBP9
PLXNA4-RANBPM complex (human): RANBP9, PLXNA4
PML-SMAD2/3-SARA complex (human): SMAD3, SMAD2, ZFYVE9, PML
PNUTS-PP1 complex (human): PPP1R10, PPP1CA
POLR2A-CCNT1-CDK9-NCL-LEM6-CPSF2 complex (human): CDK9, POLR2A, CPSF2, CCNT1, NUCLEOLIN, PPARGC1A
POSH-AKT2 complex (human): AKT2, SH3RF1
POSH-MLK3 complex (human): MAP3K11, SH3RF1
PPD complex (human): PRKN, PINK1, PARK7
PPP2R1A-PPP2R1B-PPP2CA-PPME1-EIF4A1 complex (human): PPME1, PPP2R1B, PPP2R1A, SNORA67, PPP2CA
PPP4C-PPP4R2-Gemin3-Gemin4 complex (human): PPP4C, PPP4R2, GEMIN4, DDX20
PRKAC-AKAP5-ADRB1 complex (human): PRKACG, ADRB1, PRKACB, AKAP5, PRKACA
PRL receptor (PRLR) dimer complex (human): PRLR
PRMT1 complex (human): PRMT1
PRMT2 homo-oligomer complex (human): PRMT2
PRMT5 complex (human): PRMT5
PRNP-ApolopoproteinE3 complex (human): LOC100129500, PRNP
PSD95-FYN-NR2A complex (human): GRIN2A, DLG4, FYN
PSF-p54(nrb) complex (human): NONO, SFPQ
PTF1-bHLH complex (human): TCF12, PTF1A
PTIP-DNA damage response complex (human): PAXIP1, BLM, MRE11, NBN, TP53BP1, RAD50
PU.1-SIN3A-HDAC complex (human): SPI1, HDAC1, SIN3A
